# HCC1937

Organism: Homo sapiens
Source: Enrichr library DepMap WG CRISPR Screens Broad CellLines 2019
Set type: genes whose CRISPR knockout reduces the fitness of a cancer cell line
Resource: https://depmap.org/

Genes (347):
ABCB10, ADAR, ADSS2, AKR7A3, ANKRD11, ARHGEF7, ARID2, ARID3A, ARPP19, ASF1B, ASS1, ATG101, ATG9A, ATIC, ATP5F1A, ATP5MC1, ATP5MG, ATP5PB, ATP5PO, ATXN7L3, BAK1, BBLN, BET1, BIRC6, BRAT1,
BRD2, BRD8, BRIP1, C16orf86, C17orf58, C19orf25, C3orf38, C6orf15, C8orf33, CAB39, CAD, CAMLG, CAND1, CCNC, CD164, CD2BP2, CDC25B, CDK12, CEP55, CEP68, CHTF18, CHTOP, CIP2A, CIT, CKAP2,
CKS1B, CLPS, CMIP, CMPK2, COA5, COA6, COG6, COG7, COPS9, COQ5, COQ7, COX10, COX11, COX18, CSDE1, CTXN1, CYB5R4, CYFIP1, DCAF15, DCAF6, DDX19B, DDX28, DDX39A, DHX29, DIPK1A,
DNAJB11, DNAJC13, DND1, DNMT1, DPPA2, DSCC1, E2F1, EAF1, EAPP, ECT2L, EED, EEF1E1, EFR3A, EIF3J, EIF4EBP1, EP300, EPC1, EXOC2, FANCF, FBXO28, FBXW11, FCGR1BP, FDX2, FECH, FEM1A,
FETUB, FIS1, FMO1, FOXL2, FOXM1, FOXN4, FSAF1, GABPB1, GFPT1, GGNBP2, GJD4, GNPNAT1, GOLGA6L10, GOLGA8N, GPAT2, GPHRA, GTF2F1, GTF2H2, GTF3C3, H2AC17, H2AC7, H2BC10, H2BC15, H2BC18, H2BC3,
H3C1, H3C11, H4C12, HCRTR1, HK2, HNRNPUL2, HTR7, IDH3A, IMPDH1, INO80B, IRF2BP2, JUNB, KCTD10, KIF20A, KIF20B, KIF2C, KLF7, KMT5A, KRT17, KRT18, LARP1, LCMT1, LGALS9B, LIG3, LIMS1,
LINC02875, LLPH, LMAN2, LST1, LUC7L2, LYRM2, MAEA, MARCHF5, MCM10, MEAF6, MED24, MED31, MEMO1, MEN1, MGAT1, MINDY2, MOK, MRM2, MRPL1, MRPL23, MRPL37, MRPL44, MRPL46, MRPL51, MRPS2,
MRPS28, MRPS30, MT2A, MTERF4, MTG1, MTRF1L, MUS81, NAA30, NAGLU, NDUFA9, NDUFB3, NDUFB7, NDUFB9, NDUFS1, NEMF, NKX2-5, NME6, NPM3, NRBF2, NSD1, NSUN4, NUFIP1, NUP50, NUP58, OGFOD1,
OR1E2, OR2A1, OR4N2, OR4N4, OVCA2, PAICS, PALB2, PCED1B, PCNX3, PDCD6IP, PEX1, PEX11B, PEX26, PEX6, PFAS, PGCKA1, PHC1, PIGB, PITRM1, PMM2, PNISR, POLQ, POTEI, PPHLN1, PPIAL4D,
PPME1, PRP4K, PSMD9, PTAR1, PTDSS1, PTTG1, PXN, PYURF, RAB10, RAB18, RAB23, RAB4A, RAC3, RAD1, RAD54L, RB1CC1, RBFA, RBM12, RBM15, RBX1, REEP1, REXO2, RFFL, RFK, RMND1,
RPIA, RPL13A, RPL26L1, RPUSD4, RREB1, SAP130, SDF2L1, SFR1, SGPP1, SLBP, SLC26A8, SLC2A1, SLC30A9, SLC35G6, SLC39A10, SLC3A2, SLC4A5, SLC4A7, SMAGP, SMARCD1, SMUG1, SNAP29, SNRPA, SSB, ST13,
ST7L, STN1, STX10, STX4, SUDS3, SUPT20H, TADA1, TADA2B, TAF12, TAF5L, TAF6L, TBP, TEAD3, TEAD4, TEFM, TEPSIN, TIGD1, TIMM17A, TIPRL, TLCD1, TM7SF2, TMCO6, TMED10, TMEM127, TMEM64,
TOMM70, TP53I3, TPM4, TRIM49C, TRIP12, TRIP6, TUBA3D, TUBB4B, TVP23C, TWF1, UAP1, UBE2E3, UBE2J2, UGP2, UMPS, USE1, USP1, USP19, UXS1, VCPIP1, VDAC1, VPS36, VPS4A, VPS72, WASHC3,
WBP1L, WDR48, WDR83, WDR83OS, WWTR1, YAF2, YME1L1, YPEL1, ZBTB39, ZC3H13, ZC3HC1, ZDHHC24, ZFTRAF1, ZGRF1, ZNF169, ZNF24, ZNF33B, ZNF367, ZNF383, ZNF638, ZNF85, ZZZ3
